attachment of gpi anchor to protein
Homo sapiens, Harmonizome dataset GO Biological Process Annotations

A transamidation reaction that results in the cleavage of the polypeptide chain and the concomitant transfer of the GPI anchor to the newly formed carboxy-terminal amino acid of the anchored protein. The cleaved C-terminal contains the C-terminal GPI signal sequence of the newly synthesized polypeptide chain. (Gene Ontology, GO_0016255)

Link: http://amigo.geneontology.org/amigo/term/GO:0016255
Set type: biological process
Association: gene-biological process associations from curated gene annotations
Measurement: association by literature curation

Genes (7):
GPAA1, PGAP1, PIGK, PIGS, PIGT, PIGU, PLAUR
